Organism: Homo sapiens
Source: miEAA, miRTarBase mature

microRNAs (10):
hsa-miR-223-3p, hsa-miR-148a-3p, hsa-miR-335-5p, hsa-miR-155-5p, hsa-miR-135b-5p, hsa-miR-425-5p, hsa-miR-199a-5p, hsa-miR-24-3p, hsa-miR-130a-3p, hsa-miR-152-3p

microRNA set: MAFB
